Organism: Mus musculus
Source: Enrichr library MGI Mammalian Phenotype 2017
Set type: genes associated with a phenotype

Genes (14):
Arrdc3, Crym, Dio3, Edn2, Frk, Ghr, Igsf1, Med1, Ncor1, Pax8, Tg, Trhr, Tshr, Ttr

Gene set: MP:0005479 decreased circulating triiodothyronine level
